microRNA set: CAGGCAG
Species: Homo sapiens
Database: miEAA, miRBase Seed family mature

microRNAs (2):
hsa-miR-4514, hsa-miR-4692
